Organism: Saccharomyces cerevisiae S288C
Source: Alliance of Genome Resources disease annotations
Evidence codes: IEA electronic annotation

Associated genes (2):
- CTT1 (catalase T): marker via orthology, IEA based on CAT (Hsa)
- CTA1 (catalase A): marker via orthology, IEA based on CAT (Hsa)

Disease: breast adenocarcinoma
A breast carcinoma that originates in the milk ducts and/or lobules (glandular tissue) of the breast.
Identifier: DOID:3458
Synonyms: adenocarcinoma of breast; adenocarcinoma of the breast; mammary adenocarcinoma
Parent terms: is a adenocarcinoma; is a breast carcinoma
